Organism: Candidozyma auris
Source: Gene Ontology annotations
Aspect: molecular function
Evidence codes: IEA electronic annotation

Genes annotated directly (2):
- CJI97_000696: enables, IEA
- B9J08_000695: enables, IEA

GO term: alpha,alpha-trehalase activity
Catalysis of the reaction: alpha,alpha-trehalose + H2O = 2 D-glucose.
Identifier: GO:0004555
Parent terms: is a trehalase activity
